protein-disulfide reductase activity
Bos taurus, Gene Ontology annotations

Catalysis of the reaction: a protein with reduced sulfide groups = a protein with oxidized disulfide bonds.

Identifier: GO:0015035
Synonyms: peptide disulfide oxidoreductase activity; peptide disulphide oxidoreductase activity; protein disulfide oxidoreductase activity; protein disulfide-oxidoreductase activity; protein disulphide oxidoreductase activity
Parent terms: is a disulfide oxidoreductase activity; is a catalytic activity, acting on a protein
Child terms with annotated genes: flavin-dependent sulfhydryl oxidase activity (4); protein-disulfide reductase (glutathione) activity (3); protein-disulfide reductase [NAD(P)H] activity (7)
Aspect: molecular function
Evidence codes: IBA biological aspect of ancestor; IEA electronic annotation; ISS sequence or structural similarity

Genes annotated directly (8):
- SCO2 (synthesis of cytochrome C oxidase 2): enables, ISS; IEA
- TXN (thioredoxin): enables, IEA; IBA
- DNAJC10 (DnaJ heat shock protein family (Hsp40) member C10): enables, IBA; IEA
- TMX1 (thioredoxin related transmembrane protein 1): enables, ISS; IEA
- ERO1A (endoplasmic reticulum oxidoreductase 1 alpha): enables, IEA; IBA
- GLRX2 (glutaredoxin 2): enables, IBA; IEA
- ERO1B (endoplasmic reticulum oxidoreductase 1 beta): enables, IEA; IBA
- CHCHD4 (coiled-coil-helix-coiled-coil-helix domain containing 4): enables, IEA; ISS; IBA

Genes annotated directly: enables, IEA (12):
A0AAA9SI25, CCS, COA7, GFER, P4HB, PDIA3, PDIA4, PDIA5, TMX3, TXN2, TXNDC12, TXNDC5

Genes annotated directly: enables, IBA (4):
- A0A3Q1MM96
- A0A3Q1MRD2
- COA6 (cytochrome c oxidase assembly factor 6)
- PDIA6 (protein disulfide isomerase family A member 6)

Further genes annotated to more specific terms (9):
- PGK1 (phosphoglycerate kinase 1)
- NXN (nucleoredoxin)
- TXNRD3 (thioredoxin reductase 3)
- TXNRD2 (thioredoxin reductase 2)
- SELENOT (selenoprotein T)
- TXNRD1 (thioredoxin reductase 1)
- QSOX1 (quiescin sulfhydryl oxidase 1)
- QSOX2 (quiescin sulfhydryl oxidase 2)
- TXNDC17 (thioredoxin domain containing 17)
